# striated muscle contraction

Organism: Homo sapiens
Source: Gene Ontology annotations
Aspect: biological process
Evidence codes: IBA biological aspect of ancestor; IDA direct assay; IEA electronic annotation; IMP mutant phenotype; ISS sequence or structural similarity; NAS non-traceable author statement; TAS traceable author statement

A process in which force is generated within striated muscle tissue, resulting in the shortening of the muscle. Force generation involves a chemo-mechanical energy conversion step that is carried out by the actin/myosin complex activity, which generates force through ATP hydrolysis. Striated muscle is a type of muscle in which the repeating units (sarcomeres) of the contractile myofibrils are arranged in registry throughout the cell, resulting in transverse or oblique striations observable at the level of the light microscope.

Genes annotated directly (64):
- RPL24 (ribosomal protein L24): involved in, NAS PMID:34081545
- LMOD3 (leiomodin 3): involved in, IMP PMID:25250574
- RPL10 (ribosomal protein L10): involved in, NAS PMID:34081545
- RPL10A (ribosomal protein L10a): involved in, NAS PMID:34081545
- RPL27A (ribosomal protein L27a): involved in, NAS PMID:34081545
- RPL23 (ribosomal protein L23): involved in, NAS PMID:34081545
- RPL35A (ribosomal protein L35a): involved in, NAS PMID:34081545
- RPL18A (ribosomal protein L18a): involved in, NAS PMID:34081545
- RPL30 (ribosomal protein L30): involved in, NAS PMID:34081545
- TNNT3 (troponin T3, fast skeletal type): involved in, IEA
- RPLP2 (ribosomal protein lateral stalk subunit P2): involved in, NAS PMID:34081545
- RPL7A (ribosomal protein L7a): involved in, NAS PMID:34081545
- RPL18 (ribosomal protein L18): involved in, NAS PMID:34081545
- RPLP1 (ribosomal protein lateral stalk subunit P1): involved in, NAS PMID:34081545
- RPL13 (ribosomal protein L13): involved in, NAS PMID:34081545
- CASQ2 (calsequestrin 2): involved in, TAS PMID:9795116
- RPL38 (ribosomal protein L38): involved in, NAS PMID:34081545
- RPL8 (ribosomal protein L8): involved in, NAS PMID:34081545
- MYLK2 (myosin light chain kinase 2): involved in, IDA PMID:16448786; IBA
- PGAM2 (phosphoglycerate mutase 2): involved in, IMP PMID:6262916
- RPLP0 (ribosomal protein lateral stalk subunit P0): involved in, NAS PMID:34081545
- RPL41 (ribosomal protein L41): involved in, NAS PMID:34081545
- RPL36 (ribosomal protein L36): involved in, NAS PMID:34081545
- RPL28 (ribosomal protein L28): involved in, NAS PMID:34081545
- RPL23A (ribosomal protein L23a): involved in, NAS PMID:34081545
- RYR1 (ryanodine receptor 1): involved in, IBA
- MYH6 (myosin heavy chain 6): involved in, IMP PMID:15621050; ISS
- SMPX (small muscle protein X-linked): involved in, TAS PMID:10598820
- RPL9 (ribosomal protein L9): involved in, NAS PMID:34081545
- RPL6 (ribosomal protein L6): involved in, NAS PMID:34081545
- RPL21 (ribosomal protein L21): involved in, NAS PMID:34081545
- MYH7 (myosin heavy chain 7): involved in, IDA PMID:15621050
- RPL15 (ribosomal protein L15): involved in, NAS PMID:34081545
- RYR3 (ryanodine receptor 3): involved in, IBA
- RPL13A (ribosomal protein L13a): involved in, NAS PMID:34081545
- RPL36A (ribosomal protein L36a): involved in, NAS PMID:34081545
- RPL27 (ribosomal protein L27): involved in, NAS PMID:34081545
- RPL7 (ribosomal protein L7): involved in, NAS PMID:34081545
- RPL37A (ribosomal protein L37a): involved in, NAS PMID:34081545
- RPL12 (ribosomal protein L12): involved in, NAS PMID:34081545
- TNNT2 (troponin T2, cardiac type): involved in, IEA
- RPL11 (ribosomal protein L11): involved in, NAS PMID:34081545
- DTNA (dystrobrevin alpha): involved in, TAS PMID:10767327
- RPL5 (ribosomal protein L5): involved in, NAS PMID:34081545
- VPS54 (VPS54 subunit of GARP complex): involved in, IEA
- RPL19 (ribosomal protein L19): involved in, NAS PMID:34081545
- RPL37 (ribosomal protein L37): involved in, NAS PMID:34081545
- NOS1 (nitric oxide synthase 1): involved in, ISS
- RPL39 (ribosomal protein L39): involved in, NAS PMID:34081545
- ALDOA (aldolase, fructose-bisphosphate A): involved in, IMP PMID:14615364
- RPL35 (ribosomal protein L35): involved in, NAS PMID:34081545
- RPL14 (ribosomal protein L14): involved in, NAS PMID:34081545
- UBA52 (ubiquitin A-52 residue ribosomal protein fusion product 1): involved in, NAS PMID:34081545
- RPL17 (ribosomal protein L17): involved in, NAS PMID:34081545
- RPL31 (ribosomal protein L31): involved in, NAS PMID:34081545
- RPL4 (ribosomal protein L4): involved in, NAS PMID:34081545
- RPL34 (ribosomal protein L34): involved in, NAS PMID:34081545
- RPL32 (ribosomal protein L32): involved in, NAS PMID:34081545
- ARHGEF11 (Rho guanine nucleotide exchange factor 11): involved in, NAS PMID:10026210
- RPL29 (ribosomal protein L29): involved in, NAS PMID:34081545
- RYR2 (ryanodine receptor 2): involved in, IBA
- KLHL41 (kelch like family member 41): involved in, TAS PMID:9655184
- RPL3L (ribosomal protein L3 like): involved in, NAS PMID:34081545
- TTN (titin): involved in, TAS PMID:7569978

Complexes and other annotated entities (1):
- 60S cytosolic large ribosomal subunit, striated muscle variant: involved in, NAS PMID:34081545

Further genes annotated to more specific terms (89):
- ANK2 (ankyrin 2)
- ATP1A1 (ATPase Na+/K+ transporting subunit alpha 1)
- ATP1A2 (ATPase Na+/K+ transporting subunit alpha 2)
- ATP1B1 (ATPase Na+/K+ transporting subunit beta 1)
- CA3 (carbonic anhydrase 3)
- CACNA1C (calcium voltage-gated channel subunit alpha1 C)
- CACNA1D (calcium voltage-gated channel subunit alpha1 D)
- CACNA1G (calcium voltage-gated channel subunit alpha1 G)
- CACNA2D1 (calcium voltage-gated channel auxiliary subunit alpha2delta 1)
- CACNB2 (calcium voltage-gated channel auxiliary subunit beta 2)
- CAMK2D (calcium/calmodulin dependent protein kinase II delta)
- CAV3 (caveolin 3)
- CCDC78 (coiled-coil domain containing 78)
- CHRNA1 (cholinergic receptor nicotinic alpha 1 subunit)
- CHRNB1 (cholinergic receptor nicotinic beta 1 subunit)
- CHRND (cholinergic receptor nicotinic delta subunit)
- CHRNE (cholinergic receptor nicotinic epsilon subunit)
- CHRNG (cholinergic receptor nicotinic gamma subunit)
- CHUK (component of inhibitor of nuclear factor kappa B kinase complex)
- CSRP3 (cysteine and glycine rich protein 3)
- DLG1 (discs large MAGUK scaffold protein 1)
- DMD (dystrophin)
- EEF2 (eukaryotic translation elongation factor 2)
- FGF12 (fibroblast growth factor 12)
- GAA (alpha glucosidase)
- GJA1 (gap junction protein alpha 1)
- GJC1 (gap junction protein gamma 1)
- GPD1L (glycerol-3-phosphate dehydrogenase 1 like)
- GRK2 (G protein-coupled receptor kinase 2)
- GSN (gelsolin)
- HSP90AA1 (heat shock protein 90 alpha family class A member 1)
- JSRP1 (junctional sarcoplasmic reticulum protein 1)
- KCNA5 (potassium voltage-gated channel subfamily A member 5)
- KCND3 (potassium voltage-gated channel subfamily D member 3)
- KCNE1 (potassium voltage-gated channel subfamily E regulatory subunit 1)
- KCNE2 (potassium voltage-gated channel subfamily E regulatory subunit 2)
- KCNE3 (potassium voltage-gated channel subfamily E regulatory subunit 3)
- KCNE4 (potassium voltage-gated channel subfamily E regulatory subunit 4)
- KCNE5 (potassium voltage-gated channel subfamily E regulatory subunit 5)
- KCNH2 (potassium voltage-gated channel subfamily H member 2)
- KCNJ2 (potassium inwardly rectifying channel subfamily J member 2)
- KCNJ3 (potassium inwardly rectifying channel subfamily J member 3)
- KCNJ5 (potassium inwardly rectifying channel subfamily J member 5)
- KCNJ8 (potassium inwardly rectifying channel subfamily J member 8)
- KCNN2 (potassium calcium-activated channel subfamily N member 2)
- KCNQ1 (potassium voltage-gated channel subfamily Q member 1)
- MB (myoglobin)
- MYBPC3 (myosin binding protein C3)
- MYH14 (myosin heavy chain 14)
- MYH3 (myosin heavy chain 3)
- MYH8 (myosin heavy chain 8)
- MYL2 (myosin light chain 2)
- MYL3 (myosin light chain 3)
- MYL4 (myosin light chain 4)
- NEDD4L (NEDD4 like E3 ubiquitin protein ligase)
- PIK3CA (phosphatidylinositol-4,5-bisphosphate 3-kinase catalytic subunit alpha)
- PKP2 (plakophilin 2)
- PVALEF (parvalbumin like EF-hand containing)
- RCSD1 (RCSD domain containing 1)
- SCN10A (sodium voltage-gated channel alpha subunit 10)
- SCN11A (sodium voltage-gated channel alpha subunit 11)
- SCN1A (sodium voltage-gated channel alpha subunit 1)
- SCN1B (sodium voltage-gated channel beta subunit 1)
- SCN2A (sodium voltage-gated channel alpha subunit 2)
- SCN2B (sodium voltage-gated channel beta subunit 2)
- SCN3A (sodium voltage-gated channel alpha subunit 3)
- SCN3B (sodium voltage-gated channel beta subunit 3)
- SCN4A (sodium voltage-gated channel alpha subunit 4)
- SCN4B (sodium voltage-gated channel beta subunit 4)
- SCN5A (sodium voltage-gated channel alpha subunit 5)
- SCN7A (sodium voltage-gated channel alpha subunit 7)
- SCN8A (sodium voltage-gated channel alpha subunit 8)
- SCN9A (sodium voltage-gated channel alpha subunit 9)
- SLC8A1 (solute carrier family 8 member A1)
- SLC9A1 (solute carrier family 9 member A1)
- SNTA1 (syntrophin alpha 1)
- STAC (SH3 and cysteine rich domain)
- STAC2 (SH3 and cysteine rich domain 2)
- STAC3 (SH3 and cysteine rich domain 3)
- SYNM (synemin)
- TCAP (titin-cap)
- TNF (tumor necrosis factor)
- TNNC1 (troponin C1, slow skeletal and cardiac type)
- TNNC2 (troponin C2, fast skeletal type)
- TNNI1 (troponin I1, slow skeletal type)
- TNNI2 (troponin I2, fast skeletal type)
- TNNI3 (troponin I3, cardiac type)
- TNNT1 (troponin T1, slow skeletal type)
- TPM1 (tropomyosin 1)

Identifier: GO:0006941
Synonyms: sarcomeric muscle contraction
Parent terms: is a muscle contraction
Child terms with annotated genes: skeletal muscle contraction (33); cardiac muscle contraction (71)
